# otosclerosis 11

Organism: Rattus norvegicus
Source: Rat Genome Database disease ontology annotations
Evidence codes: ISO sequence orthology

An otosclerosis that is characterized by onset of progressive hearing loss in the second to third decade of life and that has material basis in the locus associated with Forkhead Box L1 gene (FOXL1) on chromosome 16q24.

Genes annotated directly (1):
- Foxl1 (forkhead box L1): ISO from OMIM; ISO from ClinVar PMID:30311386

Identifier: DOID:0060928
Synonyms: OTSC11
Parent terms: is a otosclerosis
